Organism: Homo sapiens
Source: Enrichr library PFOCR Pathways 2023
Set type: genes read from a pathway figure of a published paper
Resource: https://pfocr.wikipathways.org/

Genes (9):
- IGF1 (insulin like growth factor 1)
- IGF2 (insulin like growth factor 2)
- IGF2R (insulin like growth factor 2 receptor)
- IGF1R (insulin like growth factor 1 receptor)
- GHRHR (growth hormone releasing hormone receptor)
- SST (somatostatin)
- GHR (growth hormone receptor)
- GHRH (growth hormone releasing hormone)
- IGFALS (insulin like growth factor binding protein acid labile subunit)

Gene set: PMC4111284 F1
Study: PMC4111284
